# MP:0000276 heart right ventricle hypertrophy

Organism: Mus musculus
Source: Enrichr library MGI Mammalian Phenotype 2017
Set type: genes associated with a phenotype

Genes (38):
Dnah11, Vip, Slit3, Hoxa1, Ada, Adamts6, Abca1, Fbn1, Bmp4, Nppa, Trappc10, Sema3a, Gaa, Col1a1, Pkd1, Adora2a, Mylk3, Slc6a4, Ndst1, Phc1, Sirt1, Sos1, Robo1, Hras, Cav1,
Aplnr, Ltbp4, Vegfb, Gucy1a1, Ap2b1, Chrd, Lox, Cacna1c, Lrp2, Dnah5, Foxj1, Erg, Hey2
